# positive regulation of lipophagy

Organism: Bos taurus
Source: Gene Ontology annotations
Aspect: biological process
Evidence codes: IEA electronic annotation; ISS sequence or structural similarity

Any process that activates or increases the frequency, rate or extent of lipophagy.

Genes annotated directly (2):
- ADRB2 (adrenoceptor beta 2): involved in, ISS; IEA
- HTT (huntingtin): involved in, IEA

Identifier: GO:1904504
Synonyms: up regulation of lipophagy; up-regulation of lipophagy; upregulation of lipophagy
Parent terms: is a positive regulation of macroautophagy; is a regulation of lipophagy
Regulates: positively regulates lipophagy
